Curated Gene Ontology annotations of one organism
Evidence codes: ISS sequence or structural similarity

phosphatidylcholine-sterol O-acyltransferase activity (molecular function, GO:0004607)
- LCAT (Phosphatidylcholine-sterol acyltransferase): enables, ISS

cholesterol metabolic process (biological process, GO:0008203)
- LCAT: involved in, ISS

phosphatidylcholine metabolic process (biological process, GO:0046470)
- LCAT: involved in, ISS

extracellular region (cellular component, GO:0005576)
- LCAT: located in, ISS

Organism: Micromys minutus
